Category: Extracellular material: secreted protein
Species: Caenorhabditis elegans
Database: WormCat

Genes (43):
- C02B10.3 (EGF-like domain-containing protein C02B10.3)
- C02F12.5 (BPTI/Kunitz inhibitor domain-containing protein C02F12.5)
- chtb-1 (Chitin binding domain (ChtBD2) containing chtb-1)
- chtb-3 (EB domain-containing protein)
- cpg-3 (Chondroitin proteoglycan 3)
- cpg-7 (Chondroitin proteoglycan 7)
- cpg-9 (Chondroitin proteoglycan 9)
- daf-37 (G-protein coupled receptor daf-37)
- dbd-2 (DB domain-containing protein)
- eff-1 (Protein kinase domain-containing protein)
- F21A3.3 (EGF-like domain-containing protein)
- famk-1 (Extracellular serine/threonine protein kinase CeFam20)
- fig-1 (C6 domain-containing protein;ShKT domain-containing protein)
- fmil-1 (GAIN-B domain-containing protein)
- grsp-2 (Glycine Rich Secreted Protein;Glycine-rich cell wall structural protein 1.8-like)
- ilc-17.1 (Interleukin cytokine-related protein 17.1)
- jud-4 (uncharacterized protein)
- lon-8 (Protein lon-8)
- osm-8 (Osmotic avoidance abnormal protein 8)
- pigb-1 (Mannosyltransferase)
- pigc-1 (Phosphatidylinositol N-acetylglucosaminyltransferase subunit C)
- pigg-1 (GPI ethanolamine phosphate transferase 2;GPI ethanolamine phosphate transferase 2 C-terminal domain-containing protein)
- pigl-1 (N-acetylglucosaminylphosphatidylinositol deacetylase)
- pigm-1 (GPI alpha-1,4-mannosyltransferase I, catalytic subunit)
- pign-1 (GPI ethanolamine phosphate transferase 1)
- pigo-1 (GPI ethanolamine phosphate transferase 3)
- pigq-1 (PMT_2 domain-containing protein)
- pigs-1 (GPI transamidase component PIG-S)
- pigt-1 (Phosphatidylinositol glycan, class T)
- pigu-1 (GPI transamidase component GAB1)
- pigv-1 (GPI mannosyltransferase pigv-1)
- pigw-1 (Phosphatidylinositol-glycan biosynthesis class W protein)
- scl-1 (SCP domain-containing protein)
- scl-10 (SCP domain-containing protein)
- scl-14 (SCP domain-containing protein)
- scl-18 (SCP domain-containing protein)
- scl-3 (SCP domain-containing protein)
- scl-5 (SCP domain-containing protein)
- scl-7 (SCP domain-containing protein)
- scl-8 (SCP domain-containing protein)
- scl-9 (SCP domain-containing protein)
- ttr-52 (Transthyretin-like protein 52)
- vap-1 (SCP domain-containing protein)
